GO0043024 ribosomal small subunit binding
Mus musculus, miEAA, miRWalk GO mature

microRNAs (2):
mmu-miR-541-5p, mmu-miR-149-5p
